Nitratiruptor phage NrS-1: curated Gene Ontology annotations
Source: UniProt-GOA
Evidence codes: EXP inferred from experiment

ATP hydrolysis activity (molecular function, GO:0016887)
- 28 (DNA Primase-polymerase): enables, EXP PMID:32016421

DNA polymerase activity (molecular function, GO:0034061)
- 28: enables, EXP PMID:28265063; enables, EXP PMID:30739783
